Organism: Homo sapiens
Source: ChEA3 tissue library, skin
Content: genes co-expressed with the factor in samples of this tissue

Co-expressed genes (300):
NRBF2P4, CTD-3057O21.1, RP1-102E24.6, HMGN2P23, RP3-347M6.2, SNRPEP7, DRICH1, HMGB1P46, AC108059.2, AC090286.2, RP11-23J9.6, GNL2P1, SEPTIN10P1, BOLA1, RP11-347H15.3, TTLL2, RAD21, AC013399.3, RPS15AP38, AC000041.8, ECEL1P2, RP11-377K22.2, SH3BP4, COX20P2, SETP3,
SNF8, RPS7P14, KRT18P24, HERC2P7, DNLZ, EFCAB14P1, GINS2, RFX1, RPSAP26, GJC2, GS1-388B5.1, LRRC37A7P, COL20A1, ANO7, RP11-536P16.2, PTGES3P3, OR7E156P, PPP1R3D, MTND6P6, AOC4P, RP11-763B22.11, BEND7P1, GAPDHP66, THAP7, RMDN2,
CTD-2666L21.3, AC073264.6, OR6K1P, DPY19L1P2, PGM5P4, AC092881.1, RP11-419L20.2, RP11-321C24.4, EEA1, SEC13, ZNF700, YWHAZP4, SLC22A9, DDX20, COX7B2, NBPF9, MRNIP, DDX59, HTATSF1, OR7E29P, RP11-116B19.2, LIPA, PCMTD1P1, RP11-64B16.2, EP400,
VEPH1, JTBP1, KRT17P8, FRG1KP, RP11-283C24.2, SNRPGP14, PLET1, SUPT20H, RP11-334A14.2, RABEP1, IFI27L2, DMBX1, SYCE1, ZBTB5, AC012493.1, CXADRP2, RP5-1009N12.1, RP11-383G10.3, HMGB1P12, ZNRF3, AC003989.4, NF1P10, RP11-244E17.1, TMCO2, AC007365.4,
NFKBIB, COQ7, RP11-157J24.1, CCDC137, KPNA4, RPS26P11, APIP, RP11-515E23.1, AP001052.1, SULT1C4, RP3-370M22.8, RP11-334L9.1, KRT18P9, RP11-624L12.1, TMPRSS7, ZNF251, RP11-51F16.9, CH17-184J24.1, RP11-819M15.2, AC007881.4, CEP295NL, RP1-121G13.3, COLQ, TMEM210, SRR,
CCDC71, HNRNPA3P12, STMN1P1, RP3-476K8.4, AC073072.1, RP3-468K18.5, RP11-326C3.16, CIB2, EIF2A, HMGN2P4, HMGN3P1, AC068657.2, KRT18P13, SLC2A12, CAMKK2, CLHC1, BOLA2P2, BTBD7, SLC5A6, RP11-248J23.5, RPL10AP1, RP5-961K14.2, AC005786.3, PMCHL2, KRT18P51,
HMGN1P8, PANO1, MCCC1, MED19, AC243587.1, HMGN2P5, RP11-673C5.1, ZCCHC4, HYLS1, H2AZP6, POC1B-GALNT4, PDP2, INGX, ZNF160, RP13-198D9.4, AP000925.2, PRDM16, RP11-570L14.1, DCTN1, RP11-613M5.2, HMGXB4, PRMT8, TBC1D30, RPL12P2, TMEM236,
SAMD15, RP11-174N3.4, ZNF354A, MRPS33P2, LLNLR-285B5.1, UBAC2, PCDHGB8P, IL40, AC007969.4, KRT18P23, MIEF2, PABIR2, LIMS1, NUDT15, LRRC66, TUB, GUSBP3, SMC3, TSTD2, FUNDC1, EPHA10, BCL2L14, TBCE, ERLEC1, EEF2KMT,
MED28P3, GNAT2, RPL31P61, TIMM17BP1, SAMD7, HEATR6, PALS1, CTC-454I21.3, CCDC34, STKLD1, RPL12P11, SART3, SRRD, RP11-730A19.5, LDHBP1, HMGB1P44, TRHDE, KBTBD11-OT1, DTNA, GPR22, CELA2A, AC092933.4, DRD4, RP11-161H23.8, NEK6,
TRIM44, COG5, C10orf143, IGHVII-20-3, DENND3, AC007347.1, BBS4, AKAP7, TCFL5, CD22, ARL16, RP11-10F11.4, CLEC1A, AADAT, NLRC4, CYP2AB1P, SLC25A10, RP11-956J14.2, CCDC32, SNRPA1, TCAF1, ERCC5, RPS24P16, NAGPA, E2F3P2,
MOG, SARM1, IRF5, CORO6, AC006026.1, GORAB, ZMAT2, WDR43, ZNF622, NPM1P17, ZRSR2, NUTF2P2, AC125238.2, HRH1, RP11-34P1.2, NRDE2, CH17-60O17.11, IGHVII-44-2D, ROCK1, HSP90AB2P, FSAF1, DNAJB7, CUX1, AGBL1, SNRPBP1,
MTREX, HRG, RP11-591L14.1, RP11-77K12.1, CERS5, LRRC10, SCARF1, RP11-134E15.2, ARMC10P1, ERN2, CCDC159, AC012354.8, MTND4P7, CTBP2P1, MIXL1, MTND4LP1, AC109829.2, MIX23, PFN2, TSHZ1, RPS20P15, RP11-810O3.2, CABP4, NSRP1, CWC27

Transcription factor: ZNF182 (zinc finger protein 182)
